Organism: Xenopus tropicalis
Source: Gene Ontology annotations
Aspect: biological process
Evidence codes: IBA biological aspect of ancestor

Genes annotated directly (1):
- dna2 (DNA replication helicase/nuclease 2): involved in, IBA

GO term: replication fork reversal
Replication fork processing that involves the unwinding of blocked forks to form four-stranded structures resembling Holliday junctions, which are subsequently resolved.
Identifier: GO:0071932
Parent terms: is a replication fork processing
